Relations of Homo sapiens STXBP1 in curated interaction databases, through Pathway Commons

STXBP1 interacts with ABCA3 (IntAct) [PMID 31413325]; ACTB (HPRD) [PMID 16049941]; ACTN1 (IntAct) [PMID 31413325]; ACTR2 (BioGRID) [PMID 26344197]; ACTR3 (BioGRID) [PMID 26344197]; ALDOC (BioGRID) [PMID 26344197]; ANKRD36B (IntAct) [PMID 31413325]; APBA1 (BioGRID/HPRD) [PMID 9395480, 15563604]; APBA2 (BioGRID/HPRD) [PMID 9395480, 15563604]; APBB1 (HPRD) [PMID 16049941]; APP (IntAct/BioGRID/HPRD) [PMID 16049941, 21832049, 32814053]; ARHGAP17 (BioGRID) [PMID 26344197]; ARHGEF12 (IntAct) [PMID 31413325]; ARMC1 (IntAct/BioGRID) [PMID 26186194, 28514442, 33961781]; ARPC3 (BioGRID) [PMID 26344197]; BCAR1 (BioGRID) [PMID 33001583]; BIN1 (IntAct) [PMID 31413325]; BOLA3 (BioGRID) [PMID 31536960]; BRME1 (IntAct/BioGRID) [PMID 25910212]; CAND1 (IntAct) [PMID 31413325]; CCDC148 (IntAct) [PMID 31413325]; CDCA8 (IntAct/BioGRID) [PMID 26186194, 28514442, 33961781]; CDK5 (BioGRID/HPRD) [PMID 12963086]; CDK5R1 (HPRD) [PMID 9933594]; CENPP (IntAct/BioGRID) [PMID 32296183].
STXBP1 interacts with CEP70 (IntAct) [PMID 31413325]; CERS6 (BioGRID) [PMID 33961781]; CFTR (IntAct) [PMID 36012204]; CMKLR1 (BioGRID) [PMID 33961781]; CMPK1 (BioGRID) [PMID 31536960]; CORO1A (BioGRID) [PMID 33961781]; CRYAB (HPRD) [PMID 16049941]; DGUOK (IntAct/BioGRID) [PMID 26186194, 28514442, 33961781]; DISC1 (IntAct) [PMID 31413325]; DNAAF2 (IntAct/BioGRID) [PMID 26186194, 28514442, 33961781]; DNAJB1 (BioGRID) [PMID 35831314]; DNAJC11 (IntAct/BioGRID) [PMID 26496610]; DNM1 (HPRD) [PMID 16049941]; DOC2A (HPRD) [PMID 9115738]; DOC2B (HPRD) [PMID 9115738]; DRD4 (IntAct) [PMID 32814053]; DST (IntAct) [PMID 31413325]; ECHS1 (BioGRID) [PMID 31536960]; EHD1 (BioGRID) [PMID 26344197]; EIF5B (IntAct) [PMID 31413325]; FERMT3 (IntAct/BioGRID) [PMID 26496610]; GFAP (HPRD) [PMID 16049941]; GJA1 (IntAct/BioGRID) [PMID 26186194, 28514442, 33961781]; GJA8 (BioGRID) [PMID 33961781]; GJD4 (BioGRID) [PMID 33961781].
STXBP1 interacts with GPM6A (BioGRID) [PMID 33961781]; GPRC5B (IntAct/BioGRID) [PMID 28514442, 33961781]; GRPEL1 (BioGRID) [PMID 31536960]; HAX1 (IntAct/BioGRID) [PMID 26186194, 28514442, 33961781]; HGS (BioGRID) [PMID 19019082]; HSP90AA1 (HPRD) [PMID 16049941]; HSP90AB1 (IntAct) [PMID 25910212]; HSPA8 (IntAct/HPRD) [PMID 16049941, 25910212]; HSPH1 (BioGRID) [PMID 35271311]; HTT (IntAct) [PMID 17500595, 32814053]; HVCN1 (BioGRID) [PMID 33961781]; ID1 (IntAct/BioGRID) [PMID 26496610]; IMP3 (IntAct) [PMID 31413325]; IQCB1 (IntAct/BioGRID) [PMID 21565611]; IRF2BP1 (BioGRID) [PMID 35831314]; KALRN (IntAct) [PMID 31413325]; KCNK3 (IntAct) [PMID 36012204]; KCNMB4 (IntAct) [PMID 31413325]; KCTD10 (BioGRID) [PMID 31280863]; KCTD3 (BioGRID) [PMID 22939629]; KIF14 (BioGRID) [PMID 31586073]; KLF11 (IntAct) [PMID 32814053]; LAPTM5 (BioGRID) [PMID 33961781]; LRRC40 (BioGRID) [PMID 35831314]; LRRK2 (IntAct) [PMID 24687852].
STXBP1 interacts with MAGEA9 (BioGRID) [PMID 33961781]; MAGEA9B (BioGRID) [PMID 33961781]; MAP3K5 (HPRD) [PMID 16049941]; MAPK1 (IntAct/BioGRID) [PMID 32296183]; MAPT (IntAct/BioGRID/HPRD) [PMID 12963086, 32812023, 35063084]; MARCHF1 (BioGRID) [PMID 33961781]; MBP (HPRD) [PMID 16049941]; MEOX2 (IntAct/BioGRID) [PMID 25910212]; MICU2 (BioGRID) [PMID 35831314]; MKI67 (IntAct/BioGRID) [PMID 26949251, 35831314]; MTDH (BioGRID) [PMID 22199357]; MTNR1A (IntAct/BioGRID) [PMID 26514267]; MYO18A (IntAct) [PMID 31413325]; NAP1L2 (IntAct) [PMID 31413325]; NASP (IntAct) [PMID 31413325]; NCOR1 (IntAct) [PMID 32814053]; NCSTN (IntAct) [PMID 25893612]; NDUFV1 (BioGRID) [PMID 26344197]; NEFH (HPRD) [PMID 12963086]; NEFL (HPRD) [PMID 16049941]; NEFM (HPRD) [PMID 12963086]; NPEPPS (BioGRID) [PMID 26344197]; NR3C1 (BioGRID) [PMID 31182584]; NSF (HPRD) [PMID 16049941]; NTRK1 (BioGRID) [PMID 25921289].
STXBP1 interacts with NUFIP1 (IntAct/BioGRID) [PMID 26186194, 28514442, 33961781]; NUP50 (BioGRID) [PMID 26344197]; OBI1 (IntAct) [PMID 31413325]; OLA1 (BioGRID) [PMID 35831314]; OPA1 (IntAct) [PMID 31413325]; OXCT1 (BioGRID) [PMID 31536960]; PAPOLA (BioGRID) [PMID 35831314]; PARP2 (IntAct) [PMID 31413325]; PARVB (IntAct) [PMID 31413325]; PGAM1 (HPRD) [PMID 16049941]; PHTF2 (BioGRID) [PMID 33961781]; PICALM (BioGRID) [PMID 26344197]; PLD1 (IntAct/HPRD) [PMID 14744865, 19323535]; PLD2 (HPRD) [PMID 14744865]; PLPP4 (BioGRID) [PMID 33961781]; POLG2 (IntAct/BioGRID) [PMID 26496610]; PPIA (HPRD) [PMID 16049941]; PPID (BioGRID) [PMID 35831314]; PPP1R8 (BioGRID) [PMID 26344197]; PREX1 (BioGRID) [PMID 26792863]; PRKAR1A (IntAct) [PMID 20195357]; PRKCA (BioGRID/HPRD) [PMID 8631738, 12519779]; PRKCB (HPRD) [PMID 8631738]; PRKCG (HPRD) [PMID 8631738]; PRKN (BioGRID) [PMID 35256949, 35509820].
STXBP1 interacts with PSEN1 (IntAct) [PMID 25893612]; PTP4A2 (BioGRID) [PMID 36300783]; RAE1 (BioGRID) [PMID 35831314]; RAP1GDS1 (IntAct) [PMID 31413325]; RBM39 (BioGRID) [PMID 28302793]; RIPPLY3 (IntAct) [PMID 35914814]; RPS13 (IntAct) [PMID 31413325]; RRP7A (IntAct/BioGRID) [PMID 26186194, 28514442, 33961781]; SESTD1 (IntAct) [PMID 31413325]; SH3BGRL3 (BioGRID) [PMID 31536960]; SH3GL1 (IntAct) [PMID 31413325]; SHC1 (BioGRID) [PMID 26344197]; SHMT1 (BioGRID) [PMID 26344197]; SLC39A7 (BioGRID) [PMID 33961781]; SNAP25 (IntAct/BioGRID/HPRD) [PMID 17301226, 17363971, 26344197, 30579835, 30610939]; SOD1 (BioGRID) [PMID 33961781]; SPICE1 (IntAct/BioGRID) [PMID 32296183]; SPTAN1 (HPRD) [PMID 16049941]; SPTBN1 (BioGRID) [PMID 21866423]; SPTBN2 (IntAct) [PMID 31413325]; SQSTM1 (BioGRID) [PMID 14702098]; STX11 (IntAct/BioGRID) [PMID 25416956, 25910212, 28514442, 33961781]; STX19 (IntAct/BioGRID) [PMID 25416956, 25910212, 26186194, 28514442, 32296183, 33961781]; STX1A (IntAct/BioGRID/HPRD) [PMID 7553862, 10449403, 12093152, 12519779, 12963086, 15563604 and 6 more]; STX1B (IntAct/BioGRID/HPRD) [PMID 12093152, 31413325].
STXBP1 interacts with STX2 (BioGRID/HPRD) [PMID 9045631, 12773094, 24700782, 35271311]; STX3 (IntAct/BioGRID/HPRD) [PMID 9045631, 17363971, 24700782, 26186194, 28514442, 33961781 and 1 more]; STX4 (BioGRID) [PMID 12773094]; STX5 (IntAct/BioGRID) [PMID 25910212, 32296183]; SUCLA2 (BioGRID) [PMID 31536960]; SUCLG1 (BioGRID) [PMID 31536960]; SUCLG2 (BioGRID) [PMID 31536960]; SYTL4 (IntAct/BioGRID/HPRD) [PMID 12590134, 15563604, 24700782, 32296183]; TBC1D9 (BioGRID) [PMID 33961781]; TECPR1 (IntAct) [PMID 31413325]; TERF2IP (IntAct) [PMID 31413325]; TM4SF18 (IntAct/BioGRID) [PMID 28514442, 33961781]; TMEM140 (BioGRID) [PMID 33961781]; TRIM28 (BioGRID) [PMID 29955894]; TRIM38 (IntAct/BioGRID) [PMID 25416956, 25910212, 32296183]; TRIM67 (BioGRID) [PMID 36215168]; TTC3 (IntAct) [PMID 35914814]; TUBA4A (BioGRID) [PMID 12963086]; TUBB (HPRD) [PMID 16049941]; TUBB2A (BioGRID) [PMID 12963086]; TUSC3 (IntAct/BioGRID) [PMID 28514442, 33961781]; UBE2N (BioGRID) [PMID 31536960]; UCHL1 (BioGRID/HPRD) [PMID 16049941, 31536960]; UNG (HPRD) [PMID 16049941]; USO1 (HPRD) [PMID 11927603].
STXBP1 interacts with VIRMA (BioGRID) [PMID 29507755]; VPS11 (BioGRID) [PMID 17027648]; VPS16 (BioGRID) [PMID 17027648]; VPS18 (BioGRID) [PMID 17027648]; WHAMMP3 (BioGRID) [PMID 33961781]; WWC1 (BioGRID) [PMID 33961781]; YWHAZ (HPRD) [PMID 16049941].